3-beta-hydroxysteroid dehydrogenase (NAD+)/C4-decarboxylase activity
Dictyostelium discoideum, Gene Ontology annotations

Catalysis of the reaction: a 3-beta-hydroxysteroid-4-alpha-carboxylate + NAD+ = a 3-oxosteroid + CO2 + NADH.

Identifier: GO:0102175
Parent terms: is a 3-beta-hydroxysteroid dehydrogenase [NAD(P)+]/C4-decarboxylase activity
Aspect: molecular function
Evidence codes: IEA electronic annotation; ISS sequence or structural similarity

Genes annotated directly (1):
- DDB_G0286833 (hypothetical protein): enables, ISS; IEA
